Set: SC-6233 (ATF2)
Species: Homo sapiens
Database: Harmonizome dataset NURSA Protein Complexes
Set type: protein complex
Association: protein-protein complex associations by identification of protein in complex recovered using IP-MS
Measurement: protein complex by immuno-precipitation followed by mass spectrometry

Genes (108):
- ACTA1 (actin alpha 1, skeletal muscle)
- ACTB (actin beta)
- ACTC1 (actin alpha cardiac muscle 1)
- ACTL6A (actin like 6A)
- ACTN4 (actinin alpha 4)
- ADAM17 (ADAM metallopeptidase domain 17)
- ANXA2 (annexin A2)
- ARF1 (ARF GTPase 1)
- ATF2 (activating transcription factor 2)
- ATF7 (activating transcription factor 7)
- B3GLCT (beta 3-glucosyltransferase)
- C4B (complement C4B (Chido/Rodgers blood group))
- CCT8 (chaperonin containing TCP1 subunit 8)
- CDC42BPB (CDC42 binding protein kinase beta)
- CDK9 (cyclin dependent kinase 9)
- CDSN (corneodesmosin)
- COPZ1 (coat protein complex I subunit zeta 1)
- CREB5 (cAMP responsive element binding protein 5)
- CSTA (cystatin A)
- DCD (dermcidin)
- DDX5 (DEAD-box helicase 5)
- DDX52 (DExD-box helicase 52)
- DLAT (dihydrolipoamide S-acetyltransferase)
- DMKN (dermokine)
- DNAJC8 (DnaJ heat shock protein family (Hsp40) member C8)
- DSG1 (desmoglein 1)
- DSP (desmoplakin)
- EDC3 (enhancer of mRNA decapping 3)
- EEF1A1 (eukaryotic translation elongation factor 1 alpha 1)
- EEF1A2 (eukaryotic translation elongation factor 1 alpha 2)
- EEF1G (eukaryotic translation elongation factor 1 gamma)
- EIF2AK4 (eukaryotic translation initiation factor 2 alpha kinase 4)
- EIF4A1 (eukaryotic translation initiation factor 4A1)
- EIF4A2 (eukaryotic translation initiation factor 4A2)
- EIF4A3 (eukaryotic translation initiation factor 4A3)
- ELAVL1 (ELAV like RNA binding protein 1)
- EPPK1 (epiplakin 1)
- FXR2 (FMR1 autosomal homolog 2)
- GAPDH (glyceraldehyde-3-phosphate dehydrogenase)
- H2AC8 (H2A clustered histone 8)
- H2BC10 (H2B clustered histone 10)
- HDAC1 (histone deacetylase 1)
- HNRNPA1 (heterogeneous nuclear ribonucleoprotein A1)
- HORMAD1 (HORMA domain containing 1)
- HRNR (hornerin)
- HSP90AA1 (heat shock protein 90 alpha family class A member 1)
- HSPA1B (heat shock protein family A (Hsp70) member 1B)
- HSPA1L (heat shock protein family A (Hsp70) member 1 like)
- HSPA5 (heat shock protein family A (Hsp70) member 5)
- HSPA6 (heat shock protein family A (Hsp70) member 6)
- HSPA8 (heat shock protein family A (Hsp70) member 8)
- HSPA9 (heat shock protein family A (Hsp70) member 9)
- HSPD1 (heat shock protein family D (Hsp60) member 1)
- IGFBP3 (insulin like growth factor binding protein 3)
- INPP5J (inositol polyphosphate-5-phosphatase J)
- JUNB (JunB proto-oncogene, AP-1 transcription factor subunit)
- JUND (JunD proto-oncogene, AP-1 transcription factor subunit)
- JUP (junction plakoglobin)
- LGALS7 (galectin 7)
- LYZ (lysozyme)
- MATR3 (matrin 3)
- MSL3 (MSL complex subunit 3)
- MYH6 (myosin heavy chain 6)
- NR2C2 (nuclear receptor subfamily 2 group C member 2)
- NUDC (nuclear distribution C, dynein complex regulator)
- PHGDH (phosphoglycerate dehydrogenase)
- PKM (pyruvate kinase M1/2)
- PRDX2 (peroxiredoxin 2)
- RBM27 (RNA binding motif protein 27)
- RFC4 (replication factor C subunit 4)
- RPL11 (ribosomal protein L11)
- RPL19 (ribosomal protein L19)
- RPL22 (ribosomal protein L22)
- RPL23A (ribosomal protein L23a)
- RPL24 (ribosomal protein L24)
- RPL8 (ribosomal protein L8)
- RPLP0 (ribosomal protein lateral stalk subunit P0)
- RPLP2 (ribosomal protein lateral stalk subunit P2)
- RPS11 (ribosomal protein S11)
- RPS13 (ribosomal protein S13)
- RPS16 (ribosomal protein S16)
- RPS18 (ribosomal protein S18)
- RPS23 (ribosomal protein S23)
- RPS25 (ribosomal protein S25)
- RPS3 (ribosomal protein S3)
- RPS4Y1 (ribosomal protein S4 Y-linked 1)
- RPS6 (ribosomal protein S6)
- RUVBL1 (RuvB like AAA ATPase 1)
- RUVBL2 (RuvB like AAA ATPase 2)
- SAR1A (secretion associated Ras related GTPase 1A)
- SLC35F6 (solute carrier family 35 member F6)
- SNRPD3 (small nuclear ribonucleoprotein D3 polypeptide)
- SNW1 (SNW domain containing 1)
- SRP14 (signal recognition particle 14)
- TARDBP (TAR DNA binding protein)
- TBL1XR1 (TBL1X/Y related 1)
- TPI1 (triosephosphate isomerase 1)
- TRIOBP (TRIO and F-actin binding protein)
- TRIP13 (thyroid hormone receptor interactor 13)
- TUBA1B (tubulin alpha 1b)
- TUBA3E (tubulin alpha 3e)
- TUBB (tubulin beta class I)
- TXN (thioredoxin)
- U2AF1 (U2 small nuclear RNA auxiliary factor 1)
- VIM (vimentin)
- XRCC5 (X-ray repair cross complementing 5)
- XRCC6 (X-ray repair cross complementing 6)
- ZBED8L (ZBED8 like)
